increased lung adenocarcinoma incidence
Mus musculus, Mouse Genome Informatics, Mammalian Phenotype annotations of single-gene genotypes

greater than the expected number of a malignant neoplasm of epithelial cells in the lung, usually with a glandular organization, occurring in a specific population in a given time period

Identifier: MP:0002027
Parent terms: is a increased lung non-small cell carcinoma incidence; is a increased adenocarcinoma incidence

Genes whose perturbation gives this phenotype (54):
- Abraxas1 (BRCA1 A complex subunit): Abraxas1<tm1.1Bwng>/Abraxas1<+> PMID:25066119
- Abraxas2 (BRISC complex subunit): Abraxas2<tm1.2Bwng>/Abraxas2<+> PMID:28860160; Abraxas2<tm1.2Bwng>/Abraxas2<tm1.2Bwng> PMID:28860160
- Atad5 (ATPase family, AAA domain containing 5): Atad5<Gt(RRF055)Byg>/Atad5<+> PMID:21901109
- Becn1 (beclin 1, autophagy related): Becn1<tm1Blev>/Becn1<+> PMID:14638851; Becn1<tm1Htz>/Becn1<+> PMID:14657337
- Bin3 (bridging integrator 3): Bin3<tm1Gcp>/Bin3<tm1Gcp> PMID:18339847
- Bub1b (BUB1B, mitotic checkpoint serine/threonine kinase): Bub1b<tm1.1Hsl>/Bub1b<+> PMID:23878276
- Cdkn1b (cyclin dependent kinase inhibitor 1B): Cdkn1b<tm1Ako>/Cdkn1b<tm1Ako> PMID:17409423
- Cdkn2c (cyclin dependent kinase inhibitor 2C): Cdkn2c<tm1Yxi>/Cdkn2c<tm1Yxi> PMID:17409423
- Dna2 (DNA replication helicase/nuclease 2): Dna2<tm1.1Lzhg>/Dna2<+> PMID:23604072
- Dnai7 (dynein axonemal intermediate chain 7): Dnai7<Gt(VICTR21)709Lex>/Dnai7<Gt(VICTR21)709Lex> PMID:16862160; Dnai7<Gt(VICTR21)709Lex>/Dnai7<+> PMID:16862160
- Dok1 (docking protein 1): Dok1<tm1Ppp>/Dok1<tm1Ppp> PMID:20139980
- Dok2 (docking protein 2): Dok2<tm1Ppp>/Dok2<tm1Ppp> PMID:20139980
- Dok3 (docking protein 3): Dok3<tm1Ppp>/Dok3<tm1Ppp> PMID:20139980
- E2f1 (E2F transcription factor 1): E2f1<tm1Njd>/E2f1<tm1Njd> PMID:8653789
- Eaf2 (ELL associated factor 2): Eaf2<tm1Zhow>/Eaf2<tm1Zhow> PMID:17873910; Eaf2<tm1Zhow>/Eaf2<+> PMID:17873910
- Fen1 (flap structure specific endonuclease 1): Fen1<tm3.1Bhsh>/Fen1<tm3.1Bhsh> PMID:17589521
- Gprc5a (G protein-coupled receptor, family C, group 5, member A): Gprc5a<tm1Rlo>/Gprc5a<tm1Rlo> PMID:18000218
- Gpx7 (glutathione peroxidase 7): Gpx7<tm1Whle>/Gpx7<tm1Whle> PMID:23123197
- Hck (Hck proto-oncogene, Src family tyrosine kinase): Hck<tm1Ern>/Hck<tm1Ern> PMID:12208875
- Hic1 (hypermethylated in cancer 1): Hic1<tm1Sbb>/Hic1<+> PMID:12539045
- Ifng (interferon gamma): Ifng<tm1Ts>/Ifng<tm1Ts> PMID:12093877
- Kras (Kras proto-oncogene, GTPase): Kras<tm4Tyj>/Kras<+> PMID:24430184; Kras<tm2Tyj>/Kras<+> PMID:11323676; Kras<tm3Tyj>/Kras<+> PMID:11323676; 1 more
- Lmo7 (LIM domain only 7): Lmo7<tm1Miyo>/Lmo7<tm1Miyo> PMID:19215226; Lmo7<tm1Miyo>/Lmo7<+> PMID:19215226
- Lzts1 (leucine zipper, putative tumor suppressor 1): Lzts1<tm1Cro>/Lzts1<tm1Cro> PMID:17349584
- Mad1l1 (MAD1 mitotic arrest deficient 1-like 1): Mad1l1<tm1.1Ktj>/Mad1l1<+> PMID:17210695
- Mad2l1 (MAD2 mitotic arrest deficient-like 1): Mad2l1<tm1Sorg>/Mad2l1<+> PMID:11201745
- Mcm4 (minichromosome maintenance complex component 4): Mcm4<chaos3>/Mcm4<chaos3> PMID:17143284
- Men1 (multiple endocrine neoplasia 1): Men1<tm1Ctre>/Men1<+> PMID:11158604; Men1<tm1.1Ctre>/Men1<+> PMID:17409423
- Nbn (nibrin): Nbn<tm1Zqw>/Nbn<+> PMID:14612522
- Nf1 (neurofibromin 1): Nf1<tm1Tyj>/Nf1<+> PMID:7920653
- Nf2 (neurofibromin 2): Nf2<tm1Tyj>/Nf2<+> PMID:9553042; Nf2<tm1Gth>/Nf2<+> PMID:10887156; Nf2<tm2.1Gth>/Nf2<+> PMID:10887156
- Nudt1 (nudix hydrolase 1): Nudt1<tm1Tts>/Nudt1<tm1Tts> PMID:11572992
- Pcbp4 (poly(rC) binding protein 4): Pcbp4<Gt(D136D11)Wrst>/Pcbp4<Gt(D136D11)Wrst> PMID:26915821; Pcbp4<Gt(D136D11)Wrst>/Pcbp4<+> PMID:26915821
- Plk3 (polo like kinase 3): Plk3<tm1Dai>/Plk3<tm1Dai> PMID:18519666
- Pold1 (polymerase (DNA directed), delta 1, catalytic subunit): Pold1<tm1Bdp>/Pold1<tm1Bdp> PMID:11385474
- Ppp2r1a (protein phosphatase 2, regulatory subunit A, alpha): Ppp2r1a<tm1.2Wltr>/Ppp2r1a<tm2.1Wltr> PMID:21791616
- Prdm2 (PR domain containing 2, with ZNF domain): Prdm2<tm1Shg>/Prdm2<tm1Shg> PMID:11544182; Prdm2<tm1Shg>/Prdm2<+> PMID:11544182
- Prdx1 (peroxiredoxin 1): Prdx1<tm1Rave>/Prdx1<tm1Rave> PMID:12891360; Prdx1<tm1Rave>/Prdx1<+> PMID:12891360
- Prf1 (perforin 1 (pore forming protein)): Prf1<tm1Sdz>/Prf1<tm1Sdz> PMID:12093877
- Rassf5 (Ras association (RalGDS/AF-6) domain family member 5): Rassf5<tm1Kina>/Rassf5<tm1Kina> PMID:21194982
- Rint1 (RAD50 interactor 1): Rint1<tm1Whl>/Rint1<+> PMID:17470549
- Robo1 (roundabout guidance receptor 1): Robo1<tm1Phr>/Robo1<+> PMID:15374951
- Scrib (scribbled planar cell polarity): Scrib<tm1.2Phum>/Scrib<+> PMID:21965329
- Smg1 (SMG1 nonsense mediated mRNA decay associated PI3K related kinase): Smg1<Gt(AG0297)Wtsi>/Smg1<+> PMID:23277562
- Sptbn1 (spectrin beta, non-erythrocytic 1): Sptbn1<tm1Mish>/Sptbn1<+> PMID:20739274
- Srpx (sushi-repeat-containing protein): Srpx<tm1Hzi>/Srpx<tm1Hzi> PMID:17088259
- Tgfbi (transforming growth factor, beta induced): Tgfbi<tm1Zhao>/Tgfbi<tm1Zhao> PMID:19117985
- Tnk1 (tyrosine kinase, non-receptor, 1): Tnk1<tm1Sksuf>/Tnk1<tm1Sksuf> PMID:18974114
- Tpx2 (TPX2, microtubule-associated): Tpx2<Gt(D028B03)Wrst>/Tpx2<+> PMID:22266221
- Trim62 (tripartite motif-containing 62): Trim62<tm1Akil>/Trim62<tm1Akil> PMID:23838884; Trim62<tm1Akil>/Trim62<+> PMID:23838884
- Trp53 (transformation related protein 53): Trp53<tm1Tyj>/Trp53<+> PMID:11696456; Trp53<tm3.1Tyj>/Trp53<+> PMID:15607980
- Trp73 (transformation related protein 73): Trp73<tm1Mak>/Trp73<tm1Mak> PMID:18805989; Trp73<tm1Mak>/Trp73<+> PMID:18805989; Trp73<tm1Fmc>/Trp73<+> PMID:15837625; 1 more
- Xpa (xeroderma pigmentosum, complementation group A): Xpa<tm1Tnka>/Xpa<tm1Tnka> PMID:10837020
- Xpc (xeroderma pigmentosum, complementation group C): Xpc<tm1Ecf>/Xpc<tm1Ecf> PMID:16141330
